Organism: Drosophila melanogaster
Source: Gene Ontology annotations
Aspect: molecular function
Evidence codes: IBA biological aspect of ancestor

Genes annotated directly (2):
- CG10909 (uncharacterized protein): enables, IBA
- Fib (Fibrillarin): enables, IBA

GO term: histone H2AQ104 methyltransferase activity
Catalysis of the reaction: L-glutamine(104)-[histone H2A] + S-adenosyl-L-methionine = N(5)-methyl-L-glutamine(104)-[histone H2A] + S-adenosyl-L-homocysteine + H+. Note that this corresponds to Q105 in yeast.
Identifier: GO:1990259
Synonyms: histone glutamine methylase activity; histone glutamine methyltransferase activity; histone-glutamine methyltransferase activity; histone-glutamine N-methyltransferase activity
Parent terms: is a protein-glutamine N-methyltransferase activity; is a histone H2A methyltransferase activity
